GO term: mesodermal to mesenchymal transition involved in gastrulation
Species: Macaca mulatta
Database: Gene Ontology annotations
Description: The epithelial to mesenchymal transition process in which a mesodermal cell loses apical/basolateral polarity, severs intercellular adhesive junctions, degrades basement membrane components and becomes a migratory mesenchymal cell as part of the process of gastrulation.
Identifier: GO:0060809
Parent terms: is a epithelial to mesenchymal transition; is a embryonic morphogenesis; part of gastrulation
Aspect: biological process
Evidence codes: IEA electronic annotation

Genes annotated directly (1):
- TASOR (transcription activation suppressor): involved in, IEA
